Organism: Saccharomyces cerevisiae S288C
Source: Gene Ontology annotations
Aspect: biological process
Evidence codes: IDA direct assay; IMP mutant phenotype

Genes annotated directly (2):
- ESS1 (peptidylprolyl isomerase ESS1): involved in, IMP PMID:19597489
- SCM3 (Scm3p): involved in, IDA PMID:21070970

Further genes annotated to more specific terms (2):
- MND2 (Mnd2p)
- PTH2 (aminoacyl-tRNA hydrolase)

GO term: negative regulation of ubiquitin-dependent protein catabolic process
Any process that stops, prevents, or reduces the frequency, rate or extent of ubiquitin-dependent protein catabolic process.
Identifier: GO:2000059
Parent terms: is a negative regulation of protein catabolic process; is a regulation of ubiquitin-dependent protein catabolic process
Regulates: negatively regulates ubiquitin-dependent protein catabolic process
Child terms with annotated genes: negative regulation of proteasomal ubiquitin-dependent protein catabolic process (2)
